Cell type: Podocyte progenitor, Kidney
Species: Homo sapiens
Database: CellMarker 2.0
Papers: How Many Cell Types Are in the Kidney and What Do They Do. Annual review of physiology 2021 (PMID 34843404)
Tissue: Kidney
Condition: normal

Marker genes (5):
- EFNB2 (ephrin B2): review (PMID 34843404)
- FOXC2 (forkhead box C2): review (PMID 34843404)
- FOXL1 (forkhead box L1): review (PMID 34843404)
- MAFB (MAF bZIP transcription factor B): review (PMID 34843404)
- WT1 (WT1 transcription factor): review (PMID 34843404)
